Organism: Mus musculus
Source: miEAA, MNDR mature

microRNAs (1):
mmu-miR-181a-5p

microRNA set: chondrosarcoma
